Papaya ringspot virus (strain P / mutant HA 5-1): curated Gene Ontology annotations
Source: UniProt-GOA
Evidence codes: ISS sequence or structural similarity

host cell cytoplasm (cellular component, GO:0030430)
- P19723 (Genome polyprotein): located in, ISS
